Therapeutic Target Database, clinical trial target

Drugs by highest clinical status
Phase 2: DS-3201b
Phase 1: DS-3201 (inhibitor); HH2853
Investigative: GSK343 (inhibitor)

Function: Catalytic subunit of the PRC2/EED-EZH1 complex, which methylates 'Lys-27' of histone H3, leading to transcriptional repression of the affected target gene. Able to mono-, di- and trimethylate 'Lys-27' of histone H3 to form H3K27me1, H3K27me2 and H3K27me3, respectively. Required for embryonic stem cell derivation and self-renewal, suggesting that it is involved in safeguarding embryonic stem cell identity. Compared to EZH2-containing complexes, it is less abundant in embryonic stem cells, has weak methyltransferase activity and plays a less critical role in forming H3K27me3, which is required for embryonic stem cell identity and proper differentiation. Polycomb group (PcG) protein.
EC number: EC 2.1.1.43
Class: Methyltransferase
Synonyms: KIAA0388; Histone-lysine N-methyltransferase EZH1; ENX-2
Gene: EZH1
Target: Enhancer of zeste homolog 1 (EZH1)
